Immune megakaryocyte, Bone marrow
Mus musculus, CellMarker 2.0

Papers: Single-cell analysis of ploidy and the transcriptome reveals functional and spatial divergency in murine megakaryopoiesis. Blood 2021 (PMID 34115843)
Tissue: Bone marrow
Condition: normal

Marker genes (2):
- Cd53 (CD53 antigen): experiment (PMID 34115843)
- Lsp1 (lymphocyte specific 1): experiment (PMID 34115843)
